# WNT5A

Organism: Homo sapiens
Source: Enrichr library BioPlex 2017
Set type: proteins that physically interact with the named protein or belong to its complex
Resource: http://bioplex.hms.harvard.edu/

Genes (17):
- PROC (protein C, inactivator of coagulation factors Va and VIIIa)
- EPHA7 (EPH receptor A7)
- WNT16 (Wnt family member 16)
- WLS (Wnt ligand secretion mediator)
- WNT4 (Wnt family member 4)
- ANTXR1 (ANTXR cell adhesion molecule 1)
- TCTN2 (tectonic family member 2)
- NPTX1 (neuronal pentraxin 1)
- WNT7A (Wnt family member 7A)
- FSTL1 (follistatin like 1)
- PTPRK (protein tyrosine phosphatase receptor type K)
- DEFA1 (defensin alpha 1)
- PLA2G10 (phospholipase A2 group X)
- POTEF (POTE ankyrin domain family member F)
- SDF2L1 (stromal cell derived factor 2 like 1)
- LYPD1 (LY6/PLAUR domain containing 1)
- WNT5B (Wnt family member 5B)
